spectrin binding
Homo sapiens, Gene Ontology annotations

Binding to spectrin, a protein that is the major constituent of the erythrocyte cytoskeletal network. It associates with band 4.1 (see band protein) and actin to form the cytoskeletal superstructure of the erythrocyte plasma membrane. It is composed of nonhomologous chains, alpha and beta, which aggregate side-to-side in an antiparallel fashion to form dimers, tetramers, and higher polymers.

Identifier: GO:0030507
Parent terms: is a cytoskeletal protein binding; is a protein-containing complex binding
Aspect: molecular function
Evidence codes: IBA biological aspect of ancestor; IDA direct assay; IEA electronic annotation; IPI physical interaction; ISS sequence or structural similarity; NAS non-traceable author statement; TAS traceable author statement

Genes annotated directly (20):
- ADD1 (adducin 1): enables, IDA PMID:7642559
- ADD2 (adducin 2): enables, IDA PMID:7642559
- ANK1 (ankyrin 1): enables, IDA (occurs in peripheral blood mononuclear cell) PMID:12354383; IDA PMID:379653; IPI with SPTB PMID:8159688; NAS PMID:8640229; 1 more
- ANK2 (ankyrin 2): enables, IPI with SPTBN1 PMID:15262991; IBA
- ANK3 (ankyrin 3): enables, ISS; IBA
- CAMSAP1 (calmodulin regulated spectrin associated protein 1): enables, IDA PMID:24117850; IEA
- DCTN2 (dynactin subunit 2): enables, IDA PMID:23704327
- DMTN (dematin actin binding protein): enables, IDA PMID:22927433
- DYNC1I1 (dynein cytoplasmic 1 intermediate chain 1): enables, IDA PMID:23704327
- EPB41 (erythrocyte membrane protein band 4.1): enables, TAS PMID:3693401
- GBP1 (guanylate binding protein 1): enables, IPI with SPTBN1 PMID:24337748
- KIF3A (kinesin family member 3A): enables, IDA PMID:23704327
- MYO10 (myosin X): enables, IDA PMID:23704327
- MYO7A (myosin VIIA): enables, IDA PMID:23704327
- PTPRC (protein tyrosine phosphatase receptor type C): enables, IDA (occurs in peripheral blood mononuclear cell) PMID:12354383
- PTPRN (protein tyrosine phosphatase receptor type N): enables, IPI with SPTBN4 PMID:11086001
- SPTBN4 (spectrin beta, non-erythrocytic 4): enables, ISS; IEA
- SPTBN5 (spectrin beta, non-erythrocytic 5): enables, IDA PMID:23704327; IEA
- USH1C (USH1 protein network component harmonin): enables, IDA PMID:23704327
- USH1G (USH1 protein network component sans): enables, IDA PMID:23704327

Genes annotated directly: enables, IEA (8):
- CAMSAP2 (calmodulin regulated spectrin associated protein family member 2)
- CAMSAP3 (calmodulin regulated spectrin associated protein family member 3)
- EPB41L2 (erythrocyte membrane protein band 4.1 like 2)
- GNB3 (G protein subunit beta 3)
- PDE6G (phosphodiesterase 6G)
- SAG (S-antigen visual arrestin)
- SLC26A5 (solute carrier family 26 member 5)
- SPTAN1 (spectrin alpha, non-erythrocytic 1)
